Organism: Danio rerio
Source: Alliance of Genome Resources curated wild-type expression
Aspect: zebrafish anatomy

Genes expressed here (106):
- hoxb6a (homeobox B6a): (Pharyngula:Prim-25, RNA in situ); (Pharyngula:High-pec, RNA in situ); 2 more
- stac3 (SH3 and cysteine rich domain 3): (Hatching:Long-pec, RNA in situ); (Pharyngula:High-pec, RNA in situ)
- casz1 (castor zinc finger 1): (Hatching:Long-pec, RNA in situ); (Pharyngula:High-pec, RNA in situ)
- phlda2 (pleckstrin homology-like domain, family A, member 2): (Pharyngula:High-pec, RNA in situ); (Hatching:Long-pec, RNA in situ)
- adprh (ADP-ribosylarginine hydrolase): (Hatching:Long-pec, RNA in situ); (Pharyngula:High-pec, RNA in situ)
- gtsf1 (gametocyte specific factor 1): (Hatching:Long-pec, RNA in situ); (Pharyngula:High-pec, RNA in situ)
- arhgap17a (Rho GTPase activating protein 17a): (Pharyngula:High-pec, RNA in situ); (Hatching:Long-pec, RNA in situ)
- ccdc191 (coiled-coil domain containing 191): (Pharyngula:High-pec, RNA in situ); (Hatching:Long-pec, RNA in situ)
- zgc:66479 (zgc:66479): (Hatching:Long-pec, RNA in situ); (Pharyngula:High-pec, RNA in situ)
- pax3a (paired box 3a): (Pharyngula:Prim-25, RNA in situ); (Pharyngula:Prim-15, RNA in situ)
- mef2ca (myocyte enhancer factor 2ca): (Hatching:Long-pec, RNA in situ); (Pharyngula:High-pec, RNA in situ)
- lbx2 (ladybird homeobox 2): (Pharyngula:Prim-5, RNA in situ) PMID:19216761; (Hatching:Long-pec, RNA in situ) PMID:22077099
- hlx1 (H2.0 like homeo box 1): (Pharyngula:High-pec, RNA in situ); (Hatching:Long-pec, RNA in situ)
- ssb (small RNA binding exonuclease protection factor La): (Pharyngula:Prim-15, RNA in situ); (Pharyngula:High-pec, RNA in situ); 2 more
- rabac1 (Rab acceptor 1 (prenylated)): (Pharyngula:High-pec, RNA in situ); (Hatching:Long-pec, RNA in situ)
- psat1 (phosphoserine aminotransferase 1): (Hatching:Long-pec, RNA in situ); (Pharyngula:High-pec, RNA in situ)
- metap1 (methionyl aminopeptidase 1): (Pharyngula:High-pec, RNA in situ); (Hatching:Long-pec, RNA in situ)
- rras2 (RAS related 2): (Hatching:Long-pec, RNA in situ); (Pharyngula:High-pec, RNA in situ)
- cavin4a (caveolae associated protein 4a): (Pharyngula:High-pec, RNA in situ); (Hatching:Long-pec, RNA in situ)
- ncam1a (neural cell adhesion molecule 1a): (Pharyngula:High-pec, RNA in situ); (Hatching:Long-pec, RNA in situ); 2 more
- ttn.2 (titin, tandem duplicate 2): (Hatching:Long-pec, RNA in situ); (Pharyngula:High-pec, RNA in situ)
- cbsa (cystathionine beta-synthase a): (Hatching:Long-pec, RNA in situ); (Pharyngula:High-pec, RNA in situ)
- socs1a (suppressor of cytokine signaling 1a): (Hatching:Long-pec, RNA in situ); (Pharyngula:High-pec, RNA in situ)
- ehd1b (EH domain containing 1b): (Hatching:Long-pec, RNA in situ); (Pharyngula:High-pec, RNA in situ)
- naa10 (N-alpha-acetyltransferase 10, NatA catalytic subuni): (Pharyngula:High-pec, RNA in situ); (Hatching:Long-pec, RNA in situ)
- met (MET proto-oncogene, receptor tyrosine kinase): (Pharyngula:Prim-15, RNA in situ); (Pharyngula:Prim-25, RNA in situ)
- myf5 (myogenic factor 5): (Hatching:Long-pec, RNA in situ) PMID:17007832
- apobec2a (apolipoprotein B mRNA editing enzyme catalytic subunit 2a): (Hatching:Pec-fin, RNA in situ) PMID:20440001
- pdlim3b (PDZ and LIM domain 3b): (Hatching:Long-pec, RNA in situ); (Pharyngula:Prim-15, RNA in situ); 2 more
- palm1a (paralemmin 1a): (Pharyngula:High-pec, RNA in situ); (Hatching:Long-pec, RNA in situ)
- fbl (fibrillarin rRNA 2'-O-methyltransferase): (Pharyngula:High-pec, RNA in situ); (Hatching:Long-pec, RNA in situ); 2 more
- septin9a (septin 9a): (Pharyngula:Prim-25, RNA in situ); (Pharyngula:Prim-15, RNA in situ)
- eef2l2 (eukaryotic translation elongation factor 2, like 2): (Pharyngula:High-pec, RNA in situ); (Hatching:Long-pec, RNA in situ)
- prickle1b (prickle homolog 1b): (Pharyngula:Prim-15, RNA in situ); (Pharyngula:Prim-25, RNA in situ)
- pals2a (protein associated with LIN7 2, MAGUK p55 family member a): (Hatching:Long-pec, RNA in situ); (Pharyngula:High-pec, RNA in situ)
- st8sia6 (ST8 alpha-N-acetyl-neuraminide alpha-2,8-sialyltransferase 6): (Pharyngula:Prim-5, RNA in situ) PMID:30709055
- mlf1 (myeloid leukemia factor 1): (Pharyngula:High-pec, RNA in situ); (Hatching:Long-pec, RNA in situ)
- hhatla (hedgehog acyltransferase like, a): (Pharyngula:High-pec, RNA in situ); (Hatching:Long-pec, RNA in situ)
- ttn.1 (titin, tandem duplicate 1): (Hatching:Long-pec, RNA in situ); (Pharyngula:High-pec, RNA in situ)
- ckmb (creatine kinase, M-type b): (Pharyngula:High-pec, RNA in situ); (Hatching:Long-pec, RNA in situ); 2 more
- crip2 (cysteine rich protein 2): (Hatching:Long-pec, RNA in situ); (Pharyngula:High-pec, RNA in situ)
- hk2 (hexokinase 2): (Pharyngula:Prim-15, RNA in situ); (Pharyngula:Prim-25, RNA in situ)
- nln (neurolysin (metallopeptidase M3 family)): (Pharyngula:High-pec, RNA in situ); (Hatching:Long-pec, RNA in situ); 2 more
- xpo4 (exportin 4): (Hatching:Long-pec, RNA in situ); (Pharyngula:High-pec, RNA in situ)
- zgc:92429 (zgc:92429): (Pharyngula:High-pec, RNA in situ); (Pharyngula:Prim-25, RNA in situ); 2 more
- tnnt3a (troponin T type 3a (skeletal, fast)): (Pharyngula:High-pec, RNA in situ); (Hatching:Long-pec, RNA in situ)
- vdac3 (voltage-dependent anion channel 3): (Hatching:Long-pec, RNA in situ); (Pharyngula:High-pec, RNA in situ)
- gdf10a (growth differentiation factor 10a): (Pharyngula:Prim-25, RNA in situ); (Pharyngula:Prim-15, RNA in situ)
- sfrp2 (secreted frizzled-related protein 2): (Pharyngula:High-pec, RNA in situ); (Hatching:Long-pec, RNA in situ)
- bcam (basal cell adhesion molecule (Lutheran blood group)): (Hatching:Long-pec, RNA in situ); (Pharyngula:High-pec, RNA in situ)
- eya2 (EYA transcriptional coactivator and phosphatase 2): (Pharyngula:Prim-15, RNA in situ); (Pharyngula:Prim-25, RNA in situ)
- jam2a (junctional adhesion molecule 2a): (Pharyngula:High-pec, RNA in situ); (Hatching:Long-pec, RNA in situ) PMID:22180726; 2 more
- mybpc2b (myosin binding protein Cb): (Pharyngula:High-pec, RNA in situ); (Hatching:Long-pec, RNA in situ)
- gadd45ga (growth arrest and DNA damage inducible gamma a): (Pharyngula:Prim-25, RNA in situ); (Hatching:Long-pec, RNA in situ); 2 more
- tpm3 (tropomyosin 3): (Hatching:Long-pec, RNA in situ); (Pharyngula:High-pec, RNA in situ)
- sema3aa (sema domain, immunoglobulin domain (Ig), short basic domain, secreted, (semaphorin) 3Aa): (Pharyngula:Prim-25, RNA in situ) PMID:10386838; (Pharyngula:Prim-5, RNA in situ) PMID:10386838
- lpla (lipoprotein lipase a): (Pharyngula:Prim-15, RNA in situ); (Pharyngula:Prim-25, RNA in situ); 2 more
- aspolin: (Pharyngula:Prim-5, immunohistochemistry) PMID:20878432
- efemp2a (EGF-like fibulin extracellular matrix protein 2a): (Pharyngula:High-pec, RNA in situ); (Pharyngula:Prim-25, RNA in situ); 2 more
- tcf15 (transcription factor 15): (Pharyngula:Prim-25, RNA in situ); (Pharyngula:Prim-15, RNA in situ)
- slc25a4 (solute carrier family 25 member 4): (Hatching:Long-pec, RNA in situ); (Pharyngula:High-pec, RNA in situ)
- aarsd1 (alanyl-tRNA synthetase domain containing 1): (Hatching:Long-pec, RNA in situ); (Pharyngula:High-pec, RNA in situ)
- tnnt2c (troponin T2c, cardiac): (Hatching:Long-pec, RNA in situ); (Pharyngula:High-pec, RNA in situ)
- myom1a (myomesin 1a (skelemin)): (Hatching:Long-pec, RNA in situ); (Pharyngula:High-pec, RNA in situ)
- tbx2b (T-box transcription factor 2b): (Pharyngula:High-pec, RNA in situ); (Hatching:Long-pec, RNA in situ)
- nexn (nexilin (F actin binding protein)): (Hatching:Long-pec, RNA in situ); (Pharyngula:High-pec, RNA in situ)
- sars1 (seryl-tRNA synthetase 1): (Hatching:Long-pec, RNA in situ); (Pharyngula:High-pec, RNA in situ)
- ak1 (adenylate kinase 1): (Pharyngula:High-pec, RNA in situ); (Hatching:Long-pec, RNA in situ)
- gyg1a (glycogenin 1a): (Pharyngula:High-pec, RNA in situ); (Hatching:Long-pec, RNA in situ)
- neb (nebulin): (Pharyngula:High-pec, RNA in situ); (Hatching:Long-pec, RNA in situ)
- myl1 (myosin, light chain 1, alkali; skeletal, fast): (Hatching:Long-pec, RNA in situ); (Pharyngula:High-pec, RNA in situ)
- aldoab (aldolase, fructose-bisphosphate A b): (Pharyngula:Prim-15, RNA in situ); (Pharyngula:High-pec, RNA in situ); 2 more
- rasl11a (RAS-like, family 11, member A): (Pharyngula:High-pec, RNA in situ); (Hatching:Long-pec, RNA in situ)
- meox2b (mesenchyme homeobox 2b): (Hatching:Long-pec, RNA in situ) PMID:25119043
- mef2aa (myocyte enhancer factor 2aa): (Hatching:Long-pec, RNA in situ); (Pharyngula:High-pec, RNA in situ)
- im:7159607: (Pharyngula:High-pec, RNA in situ); (Hatching:Long-pec, RNA in situ)
- homer1b (homer scaffold protein 1b): (Hatching:Pec-fin, RNA in situ) PMID:23936160
- crabp1b (cellular retinoic acid binding protein 1b): (Pharyngula:Prim-5, RNA in situ) PMID:16008556; (Pharyngula:Prim-25, RNA in situ) PMID:16008556
- nop58 (NOP58 ribonucleoprotein homolog (yeast)): (Pharyngula:Prim-15, RNA in situ); (Pharyngula:Prim-25, RNA in situ)
- laptm4a (lysosomal protein transmembrane 4 alpha): (Hatching:Long-pec, RNA in situ); (Pharyngula:High-pec, RNA in situ)
- trim55a (tripartite motif containing 55a): (Hatching:Long-pec, RNA in situ); (Pharyngula:High-pec, RNA in situ)
- sgcg (sarcoglycan, gamma): (Pharyngula:High-pec, RNA in situ); (Hatching:Long-pec, RNA in situ)
- jam3b (junctional adhesion molecule 3b): (Hatching:Long-pec, RNA in situ) PMID:22180726; (Hatching:Long-pec, RNA in situ) PMID:22815827
- si:ch211-170d8.2 (si:ch211-170d8.2): (Hatching:Long-pec, RNA in situ); (Pharyngula:High-pec, RNA in situ)
- myog (myogenin): (Hatching:Long-pec, RNA in situ) PMID:21288905
- dhrs3b (dehydrogenase/reductase 3b): (Pharyngula:Prim-15, RNA in situ); (Pharyngula:Prim-25, RNA in situ)
- kcnf1a (potassium voltage-gated channel, subfamily F, member 1a): (Pharyngula:High-pec, RNA in situ); (Hatching:Long-pec, RNA in situ); 2 more
- efnb3b (ephrin B3b): (Pharyngula:Prim-5, RNA in situ) PMID:17065323
- myod1 (myogenic differentiation 1): (Hatching:Long-pec, RNA in situ) PMID:40152384; (Hatching:Long-pec, RNA in situ) PMID:25119043; 1 more
- fgfrl1a (fibroblast growth factor receptor like 1a): (Pharyngula:Prim-25, RNA in situ); (Pharyngula:Prim-15, RNA in situ)
- synpo2lb (synaptopodin 2-like b): (Hatching:Long-pec, RNA in situ); (Pharyngula:High-pec, RNA in situ)
- cavin4b (caveolae associated protein 4b): (Hatching:Long-pec, RNA in situ); (Pharyngula:High-pec, RNA in situ)
- acta2 (actin alpha 2, smooth muscle): (Pharyngula:High-pec, RNA in situ); (Hatching:Long-pec, RNA in situ)
- psip1a (PC4 and SFRS1 interacting protein 1a): (Pharyngula:High-pec, RNA in situ); (Hatching:Long-pec, RNA in situ)
- cdh15 (cadherin 15, type 1, M-cadherin (myotubule)): (Pharyngula:High-pec, RNA in situ); (Hatching:Long-pec, RNA in situ)
- hadhaa (hydroxyacyl-CoA dehydrogenase trifunctional multienzyme complex subunit alpha a): (Pharyngula:High-pec, RNA in situ); (Hatching:Long-pec, RNA in situ)
- mybpha (myosin binding protein Ha): (Pharyngula:High-pec, RNA in situ); (Pharyngula:Prim-25, RNA in situ); 2 more
- jam2b (junctional adhesion molecule 2b): (Hatching:Long-pec, RNA in situ); (Pharyngula:High-pec, RNA in situ)
- meis2b (Meis homeobox 2b): (Pharyngula:Prim-25, RNA in situ); (Pharyngula:Prim-15, RNA in situ)
- pvalb3 (parvalbumin 3): (Hatching:Long-pec, RNA in situ); (Pharyngula:High-pec, RNA in situ)
- tpma (alpha-tropomyosin): (Hatching:Long-pec, RNA in situ); (Pharyngula:High-pec, RNA in situ)
- im:6894471 (im:6894471): (Pharyngula:High-pec, RNA in situ); (Hatching:Long-pec, RNA in situ)
- ubtfl (upstream binding transcription factor, like): (Pharyngula:High-pec, RNA in situ); (Hatching:Long-pec, RNA in situ)
- zgc:110181 (zgc:110181): (Hatching:Long-pec, RNA in situ); (Pharyngula:High-pec, RNA in situ)
- dchs1b (dachsous cadherin-related 1b): (Pharyngula:Prim-15, RNA in situ); (Pharyngula:High-pec, RNA in situ); 2 more
- ppdpfa (pancreatic progenitor cell differentiation and proliferation factor a): (Pharyngula:High-pec, RNA in situ); (Hatching:Long-pec, RNA in situ)

Structure: hypaxial myotome region
Identifier: ZFA:0001085
Synonyms: hypaxial muscle
Parent terms: is a anatomical entity; is a muscle; part of myotome
